Relations of Homo sapiens EXTL2 in MSigDB transcription factor motif sets, through Pathway Commons

EXTL2 has its expression controlled by ELF2; ELK1; ESRRA; ETS1; ETS2; ETV4; ETV7; FOXN1; GABPA; GABPB2; LEF1; MEIS1; POU3F2; RORA; SP1; STAT4; STAT5B.